Organism: Drosophila melanogaster
Source: TFLink, small- and large-scale evidence

Targets (6):
Asator CG1888 CG2993 gw sgll Sox102F

Transcription factor: az2
